# vitamin B12 deficiency

Organism: Caenorhabditis elegans
Source: Alliance of Genome Resources disease annotations
Evidence codes: IEA electronic annotation

A vitamin metabolic disorder that results from low blood levels of vitamin B12.

Associated genes (13):
- cbs-1 (Cystathionine beta-synthase cbs-1): marker via orthology, IEA based on Cbs (Rno)
- F53E2.2 (Actin-depolymerizing factor 1): marker via orthology, IEA based on Cfl1 (Rno)
- poml-3 (SMP-30/Gluconolactonase/LRE-like region domain-containing protein): marker via orthology, IEA based on PON1 (Hsa)
- mec-6 (Mechanosensory abnormality protein 6): marker via orthology, IEA based on PON1 (Hsa)
- gpx-4 (Glutathione peroxidase): marker via orthology, IEA based on GPX3 (Hsa)
- gpx-3 (Glutathione peroxidase 3): marker via orthology, IEA based on GPX3 (Hsa)
- poml-4 (Arylesterase): marker via orthology, IEA based on PON1 (Hsa)
- poml-2 (Arylesterase): marker via orthology, IEA based on PON1 (Hsa)
- metr-1 (putative methionine synthase): marker via orthology, IEA based on Mtr (Rno)
- crt-1 (Calreticulin): marker via orthology, IEA based on Calr (Rno)
- gpx-5 (Glutathione peroxidase): marker via orthology, IEA based on GPX3 (Hsa)
- B0205.4 (L-Fucosyltransferase): implicated via orthology, IEA based on FUT2 (Hsa)
- cbs-2 (Putative cystathionine beta-synthase cbs-2): marker via orthology, IEA based on Cbs (Rno)

Further genes annotated to more specific terms (2):
- cblc-1 (MMACHC-like protein)
- prdx-2 (Peroxiredoxin prdx-2)

Identifier: DOID:0050731
Synonyms: cobalamin deficiency; hypocobalaminemia; vitamin B12 deficiencies
Parent terms: is a vitamin metabolic disorder; is a Vitamin B Deficiency
Child terms with annotated genes: methylmalonic aciduria and homocystinuria type cblC (2)
